Gene list: Neuroactive ligand-receptor interaction
Species: Danio rerio
Database: FishEnrichr library KEGG 2019
Set type: genes taking part in a curated pathway

Genes (203):
adcyap1a, adcyap1b, adcyap1r1a, adcyap1r1b, adma, adora2aa, adora2ab, adra1aa, adra1ab, adra1ba, adra1bb, adra1d, adra2a, adra2b, adra2c, adra2da, adra2db, adrb1, adrb2a, adrb2b, adrb3a, adrb3b, agt, aplnra, avpr1aa,
avpr1ab, avpr2ab, avpr2b.1, c3ar1, c5, c5ar1, calca, calcr, cckar, cga, chrm1a, chrm1b, chrm2a, chrm2b, chrna10a, chrna2a, chrna2b, chrna4b, chrna8, chrnb2, chrnb3a, chrnb3b, chrnb5a, crhr1, cysltr2a,
cysltr2b, drd3, drd7, ednraa, ednrba, f2, f2r, gabra1, gabra4, gabra5, gabrb1, gabrb2a, gabrb3, gabrb4, gabrg1, gabrg2, gabrg3, gabrr2b, gabrr3a, ghsra, glra1, glra2, glra3, glrba, glrbb,
gpr83, grid2, grik1a, grik1b, grp, grpr, hcrt, hcrtr2, htr1aa, htr1ab, htr1b, htr1d, htr1e, htr2aa, htr2ab, htr2b, htr2cl1, htr4, htr5aa, htr5ab, htr6, htr7, iapp, insl5a, kiss1ra,
kiss1rb, kng1, lepa, lepb, lepr, lpar1, lpar2a, lpar2b, lpar3, lpar4, lpar6a, lpar6b, ltb4r2a, ltb4r2b, mc5ra, mchr1a, mchr1b, mchr2a, mtnr1aa, mtnr1ab, mtnr1bb, nmur3, npffl, npy2r, npy2rl,
nr3c1, ntsr1, oprl1, oprm1, p2ry10, p2ry11, p2ry13, pard3ab, pdyn, pomca, prlra, ptger1a, ptger4a, ptger4b, ptger4c, ptgfr, ptgir, pth1r, pth3r, rln1, rln3a, rln3b, rxfp2b, rxfp3.2a, rxfp3.2b,
rxfp3.3b, s1pr3a, s1pr5a, s1pr5b, sctr, si:ch211-132p1.2, si:ch211-139n6.11, si:dkey-63b1.1, sstr1a, sstr1b, sstr2a, sstr2b, sstr3a, sstr5, taar10, taar10a, taar10b, taar10c, taar10d, taar11, taar12a, taar12b, taar12c, taar12e, taar12f,
taar12g, taar12h, taar12i, taar12j, taar12m, taar14f, taar15, taar18g, taar19b, taar19d, taar19e, taar19k, taar19m, taar19o, taar1b, tacr1a, tacr1b, tacr3a, tacr3l, tbxa2r, trpv1, tshba, tspo, ucn1, ucn3l,
uts2r5, vip, vipr2
